Organism: Homo sapiens
Source: ChEA3 tissue library, skin
Content: genes co-expressed with the factor in samples of this tissue

Co-expressed genes (300):
CA5A, ZNF556, SAG, ZBTB8B, ZNF713, ZNF554, TSLIG3C, NPFFR1, RASGRP3, C5AR2, ZNF383, SLC35E3, ZNF774, MPLKIP, FCAR, ZNF665, LRRC74B, MORN3, RP11-307A17.2, AC073065.3, PRR19, PDE4C, FAM221A, ACBD7, KIR3DX1,
METTL2B, USHBP1, ZNF793, AP4S1, PLEKHD1, MRPS17P1, PTGES3L, NKAP, SSTR2, GEMIN6, CHRNA7, WDR31, HCAR1, RIMS2, HAMP, ZNF766, LRRC57, RP11-15G8.1, TRIM73, CTRC, ZNF382, MOBP, C4orf36, ZNF829, RP11-586D19.1,
ZNF891, RP11-286N22.8, RPS6KA5, UNC13C, CTC-281F24.3, EFCAB11, SCIMP, SPIB, SPIRE2, TERB1, CYP1A2, NEK5, ABHD18, TCF23, CTD-2521M24.4, FBXL18, RBM22P2, NUGGC, TLCD2, RP5-1000K24.2, FRRS1L, SLC36A2, MCF2L2, DACT3, CATSPERG,
RP11-44F14.1, RPLP0P2, GSG1, NCMAP, CFAP92, RNFT2, MEFV, CRX, NLRP12, ABHD1, CHST6, BCL2L14, PDZD7, FFAR2, RP11-111M22.2, KCNG4, ZNF844, C2orf92, PPP5D1P, TMEM266, CEACAM22P, ZNF674, TMEM213, SLC28A2, EYS,
GTF2IRD2, MOGAT3, NIBAN3, ZNF716, NMNAT1, IZUMO2, KLB, RP4-701O16.5, KIF6, FAM227A, CHST12, ZNF785, C2orf81, ZNF99, ADGRD2, PSPN, ST18, TOGARAM2, SLC26A8, CTB-134H23.3, RP11-346I3.2, RP11-153M7.3, HINFP, OR7D2, MGAT4C,
DRAXIN, CFAP74, ASB18, CLNK, ZNF8, SLC29A4, ATP1A4, CDKL5, SCAI, CMB9-22P13.1, CCNB3P1, SMIM31, C5AR1, FAM9C, OPA3, ZNF506, CCL16, SLC25A16, TPTE2P2, XKR4, PKD1L2, LDHAL6CP, PTCHD1, ZDHHC24, ZNF169,
BCL2L15, SYT15, SPATA6L, MYT1L, HMGB1P8, MYH7B, ZNF26, HDIP1, SLC13A5, STMND1, CTCFL, USP49, PGM5P2, DIRAS2, TMEM192, SPACA6, KLHL33, SLC19A3, RSKR, ZBTB25, SLC2A11, RP11-77H9.1, FFAR4, AC010287.1, CCDC198,
SIGLEC10, IL12RB1, ZNF101, SLC60A2, A1BG, SLC11A1, MAP3K15, YWHAQP5, YIPF4, OR51E2, ADH4, TMC2, CRPPA, CLN3, CDC20B, RP11-169L17.3, FN3K, F2RL3, RYR3, RP11-58E21.1, ZNF396, HYPK, TRIM58, USP8, CNKSR3,
AC016712.1, RILPL1, ZIM3, AC110926.4, BNIP3P28, TMEM236, GLIPR1L2, BEND2, CIBAR1P2, MTFMT, HTRA4, GFI1B, RGR, HAP1, AP006285.1, AP006285.2, MSANTD1, RP1-217P22.2, OLA1P2, ZNF70, ORAI2, TTC16, ART4, TMEM130, IDO2,
RP11-2I17.1, STARD8, RP11-52B19.10, SLC52A1, CYSLTR1, DAND5, ZC3H8, MAGI2, SPP2, GP2, OLA1P3, FCRL2, P2RX5-TAX1BP3, CDH7, GABPB2, ZNF660, ELOCP33, ZNF527, TMEM145, ADAMTSL3, ZDHHC15, PCDHA4, ZKSCAN3, ZNF208, LRCH3,
GALR1, LINC02898, LRTOMT, SPINK9, LRRC2, CABP4, TMEM105, WNT9B, AGMAT, SULT2A1, DGKB, PABIR3, HTN1, ODF2L, SLFN12L, MEIOC, VSIG1, CAPS, AS3MT, LRRD1, CGAS, ZNF599, ZNF726, CFAP54, TPH1,
LINC03042, KCNMB1, RHBG, RP11-44M6.3, KCNV1, AC156455.2, CNR2, ZNF620, LRMDA, RP1-274L7.4, CTC-539A10.7, KCNK3, FER1L5, SV2C, RP11-266L9.1, TMEM212, CCDC27, UPB1, AC074019.2, XPNPEP3, RP11-153I24.5, PDCD6IPP2, LINC02210, ASB3, ZFP14

Transcription factor: ZBTB8A (zinc finger and BTB domain containing 8A)
